Organism: Homo sapiens
Source: TransmiR v3, ChIP-seq

Level 1: binding at a predicted promoter (7):
- hsa-mir-4753
- hsa-mir-7-3
- hsa-mir-4485
- hsa-mir-3202-1
- hsa-mir-12136
- hsa-mir-4793
- hsa-mir-6871

Level 2: binding at a promoter supported by high-throughput data (2):
hsa-mir-4738, hsa-mir-6874

Transcription factor: DMTF1 (cyclin D binding myb like transcription factor 1)
